Organism: Mus musculus
Source: miEAA, GO Annotations indirect mature

microRNAs (27):
mmu-miR-34b-5p mmu-miR-150-5p mmu-miR-24-3p mmu-miR-302d-3p mmu-miR-425-5p mmu-miR-295-3p mmu-miR-324-3p mmu-miR-30e-5p mmu-miR-1971 mmu-miR-1981-5p mmu-miR-301b-3p mmu-miR-9-5p mmu-miR-340-5p mmu-miR-136-5p mmu-miR-291a-3p mmu-miR-5127 mmu-miR-181a-5p mmu-miR-302b-3p mmu-miR-302a-3p mmu-miR-105 mmu-miR-3110-5p mmu-miR-124-3p mmu-miR-294-3p mmu-miR-17-5p mmu-miR-26a-5p
mmu-miR-5125 mmu-miR-758-3p

microRNA set: anterograde dendritic transport of neurotransmitter receptor complex (GO:0098971)
